substance K receptor activity (GO:0016497)
Mus musculus, miEAA, GO Annotations indirect mature

microRNAs (22):
mmu-miR-1187 mmu-miR-297b-3p mmu-miR-466a-3p mmu-miR-466a-5p mmu-miR-466d-3p mmu-miR-466d-5p mmu-miR-466e-3p mmu-miR-466e-5p mmu-miR-466h-5p mmu-miR-466i-5p mmu-miR-466j mmu-miR-466k mmu-miR-466l-5p mmu-miR-466m-5p mmu-miR-466n-3p mmu-miR-466n-5p mmu-miR-466p-5p mmu-miR-466q mmu-miR-467g mmu-miR-669f-3p mmu-miR-669m-3p mmu-miR-669m-5p
